Organism: Homo sapiens
Source: Harmonizome dataset GO Biological Process Annotations 2015
Set type: biological process

Genes (27):
- AICDA (activation induced cytidine deaminase)
- BATF (basic leucine zipper ATF-like transcription factor)
- CD40LG (CD40 ligand)
- CTNNBL1 (catenin beta like 1)
- ERCC1 (ERCC excision repair 1, endonuclease non-catalytic subunit)
- EXO1 (exonuclease 1)
- EXOSC3 (exosome component 3)
- EXOSC6 (exosome component 6)
- HSPD1 (heat shock protein family D (Hsp60) member 1)
- LIG4 (DNA ligase 4)
- MLH1 (mutL homolog 1)
- MSH2 (mutS homolog 2)
- MSH3 (mutS homolog 3)
- MSH6 (mutS homolog 6)
- NBN (nibrin)
- NUGGC (nuclear GTPase, germinal center associated)
- PMS2 (PMS1 homolog 2, mismatch repair system component)
- POLL (DNA polymerase lambda)
- POLM (DNA polymerase mu)
- POLQ (DNA polymerase theta)
- PRKDC (protein kinase, DNA-activated, catalytic subunit)
- RNF168 (ring finger protein 168)
- RNF8 (ring finger protein 8)
- SWAP70 (switching B cell complex subunit SWAP70)
- TCF3 (transcription factor 3)
- UNG (uracil DNA glycosylase)
- XRCC4 (X-ray repair cross complementing 4)

Set: somatic diversification of immunoglobulins
The somatic process that results in the generation of sequence diversity of immunoglobulins. (Gene Ontology, GO_0016445)
Link: http://amigo.geneontology.org/amigo/term/GO:0016445
